Organism: Homo sapiens
Source: miEAA, miRPathDB GO Biological process mature

microRNAs (8):
hsa-miR-16-5p, hsa-miR-21-5p, hsa-miR-218-5p, hsa-miR-221-3p, hsa-miR-543, hsa-miR-877-3p, hsa-miR-92a-3p, hsa-miR-944

microRNA set: regulation of translational initiation
